cytoskeleton organization biogenesis variant
Caenorhabditis elegans, WormBase phenotype annotations

Animals exhibit variations in the form, structure, composition or arrangement of any of the various filamentous elements that form the internal framework of cells, compared to control. The various elements of the cytoskeleton not only serve in the maintenance of cellular shape but also have roles in other cellular functions, including cellular movement, cell division, endocytosis, and movement of organelles.

Identifier: WBPhenotype:0001345
Parent terms: is a physiology phenotype; is a organelle organization biogenesis variant
Child terms with annotated genes: actin organization biogenesis phenotype (72); microtubule organization biogenesis variant (289)
Further genes annotated only to more specific terms: 346

Genes whose perturbation gives this phenotype (10):
- anc-1 (Calponin-homology (CH) domain-containing protein;KASH domain-containing protein;Nuclear anchorage protein 1): (allele) WB:WBVar00144282; (allele) WB:WBVar00144314; (allele) WB:WBVar00144372; 2 more
- par-3 (PDZ domain-containing protein;Partitioning defective protein 3): (RNAi) WBPaper00024378
- par-6 (Partitioning defective protein 6): (RNAi) WBPaper00024378
- pkc-3 (Protein kinase C-like 3): (RNAi) WBPaper00024378
- pyr-1 (Glutamine-dependent carbamoyl-phosphate synthase): (allele) WBPaper00031153
- rib-2 (Exostosin-like-3 homolog): (allele) WBPaper00031153
- unc-115 (Actin-binding lim zn-finger protein limatin involved in axon guidance): (allele) WBPaper00066048
- unc-26 (Synaptojanin): (allele) WBPaper00004275
- unc-69 (Short coiled-coil protein;Short coiled-coil protein homolog): (allele) WBPaper00066048
- unc-76 (MitMem_reg domain-containing protein;UNC-76): (allele) WBPaper00066048
